Compound: IDFP
Species: Homo sapiens
Database: Probes & Drugs

Targets (5):
- ACHE (acetylcholinesterase (Yt blood group)): biochemical pActivity 5.2
- CNR1 (cannabinoid receptor 1): biochemical pActivity 8.7
- FAAH (fatty acid amide hydrolase): biochemical pActivity 8.52
- LCAT (lecithin-cholesterol acyltransferase): inhibitor; covalent
- MGLL (monoglyceride lipase): biochemical pActivity 9.1
